Organism: Xenopus laevis
Source: Gene Ontology annotations
Aspect: cellular component
Evidence codes: ISS sequence or structural similarity

Genes annotated directly (1):
- cep152.L (centrosomal protein 152kDa L homeolog): located in, ISS

GO term: pericentriolar material
A network of small fibers that surrounds the centrioles in cells; contains the microtubule nucleating activity of the centrosome.
Identifier: GO:0000242
Parent terms: is a cellular anatomical structure; part of centrosome
